# ZNF708

Organism: Homo sapiens
Source: miEAA, miRTarBase mature

microRNAs (128):
- hsa-miR-10a-5p
- hsa-miR-10b-5p
- hsa-miR-1224-3p
- hsa-miR-125a-3p
- hsa-miR-1273h-5p
- hsa-miR-1289
- hsa-miR-129-5p
- hsa-miR-1303
- hsa-miR-1304-3p
- hsa-miR-143-3p
- hsa-miR-146a-3p
- hsa-miR-149-3p
- hsa-miR-150-5p
- hsa-miR-15b-3p
- hsa-miR-186-3p
- hsa-miR-18a-5p
- hsa-miR-1910-3p
- hsa-miR-193b-5p
- hsa-miR-197-3p
- hsa-miR-203b-3p
- hsa-miR-2110
- hsa-miR-222-3p
- hsa-miR-24-3p
- hsa-miR-2682-5p
- hsa-miR-301a-5p
- hsa-miR-301b-5p
- hsa-miR-30b-3p
- hsa-miR-30c-1-3p
- hsa-miR-30c-2-3p
- hsa-miR-3122
- hsa-miR-3190-5p
- hsa-miR-3198
- hsa-miR-3202
- hsa-miR-339-5p
- hsa-miR-34b-5p
- hsa-miR-3622a-3p
- hsa-miR-3622b-3p
- hsa-miR-3689a-3p
- hsa-miR-3689b-3p
- hsa-miR-3689c
- hsa-miR-378a-5p
- hsa-miR-383-3p
- hsa-miR-3913-5p
- hsa-miR-3921
- hsa-miR-3927-5p
- hsa-miR-3934-5p
- hsa-miR-411-5p
- hsa-miR-4271
- hsa-miR-4284
- hsa-miR-4294
- hsa-miR-4309
- hsa-miR-4421
- hsa-miR-4423-5p
- hsa-miR-4426
- hsa-miR-4493
- hsa-miR-449c-5p
- hsa-miR-4502
- hsa-miR-4504
- hsa-miR-450a-1-3p
- hsa-miR-4533
- hsa-miR-4534
- hsa-miR-4639-3p
- hsa-miR-4647
- hsa-miR-4653-5p
- hsa-miR-4662b
- hsa-miR-4680-5p
- hsa-miR-4684-5p
- hsa-miR-4698
- hsa-miR-4708-5p
- hsa-miR-4725-3p
- hsa-miR-4728-5p
- hsa-miR-4731-5p
- hsa-miR-4770
- hsa-miR-483-5p
- hsa-miR-491-5p
- hsa-miR-5089-5p
- hsa-miR-548c-3p
- hsa-miR-549a-3p
- hsa-miR-5580-5p
- hsa-miR-5589-5p
- hsa-miR-5693
- hsa-miR-5699-3p
- hsa-miR-576-3p
- hsa-miR-593-3p
- hsa-miR-6079
- hsa-miR-6088
- hsa-miR-619-5p
- hsa-miR-640
- hsa-miR-6501-5p
- hsa-miR-6506-5p
- hsa-miR-6511a-5p
- hsa-miR-6511b-5p
- hsa-miR-6513-5p
- hsa-miR-6514-5p
- hsa-miR-6732-3p
- hsa-miR-6756-5p
- hsa-miR-6765-3p
- hsa-miR-6766-5p
- hsa-miR-6769a-5p
- hsa-miR-6769b-5p
- hsa-miR-6779-5p
- hsa-miR-6780a-5p
- hsa-miR-6780b-5p
- hsa-miR-6785-5p
- hsa-miR-6788-5p
- hsa-miR-6790-3p
- hsa-miR-6794-3p
- hsa-miR-6799-5p
- hsa-miR-6808-5p
- hsa-miR-6811-5p
- hsa-miR-6817-3p
- hsa-miR-6818-3p
- hsa-miR-6821-3p
- hsa-miR-6832-5p
- hsa-miR-6869-5p
- hsa-miR-6883-5p
- hsa-miR-6893-5p
- hsa-miR-6895-3p
- hsa-miR-7106-5p
- hsa-miR-7158-3p
- hsa-miR-744-3p
- hsa-miR-764
- hsa-miR-7977
- hsa-miR-802
- hsa-miR-8055
- hsa-miR-8082
- hsa-miR-887-5p
- hsa-miR-940
